urate biosynthetic process
Rattus norvegicus, Gene Ontology annotations

The chemical reactions and pathways resulting in the formation of urate, the anion of uric acid, 2,6,8-trioxypurine.

Identifier: GO:0034418
Synonyms: urate biosynthesis; urate formation; urate synthesis; uric acid biosynthetic process
Parent terms: is a small molecule biosynthetic process; is a urate metabolic process; is a purine-containing compound biosynthetic process
Aspect: biological process
Evidence codes: IEA electronic annotation; ISO sequence orthology

Genes annotated directly (6):
- Abcg2 (ATP binding cassette subfamily G member 2): acts upstream of or within, ISO
- Pnp (purine nucleoside phosphorylase): acts upstream of or within, ISO
- Prps1 (phosphoribosyl pyrophosphate synthetase 1): involved in, ISO
- Prps1l1 (phosphoribosyl pyrophosphate synthetase 1-like 1): involved in, IEA
- Prps1l3 (phosphoribosyl pyrophosphate synthetase 1-like 3): involved in, IEA
- Spp1 (secreted phosphoprotein 1): acts upstream of or within, ISO
